Trichothiodystrophy Syndromes
Homo sapiens, Harmonizome dataset DisGeNET Gene-Disease Associations

Link: https://www.disgenet.org/browser/0/1/0/C1955934
Set type: disease
Association: gene-disease associations curated from genetic association studies
Measurement: genetic association by data aggregation from genome-wide association and other genetic association studies

Genes (31):
MPLKIP, ICAM1, IFI44, HNF1B, DDR1, ERCC2, ERCC3, GTF2H2, XPC, GTF2H3, SREBF1, GTF2H5, GTF2H4, TP53, ERCC6, CDK7, COL6A1, CCNH, RNF113A, GTF2H1, NR1H2, LBR, WDR77, XPA, MMP1,
PPARGC1A, HBB, CHEK1, SIRT1, CAT, GTF2E2
